Gene set: pyrimidine nucleotide metabolic process
Species: Homo sapiens
Database: Harmonizome dataset GO Biological Process Annotations 2015
Description: The chemical reactions and pathways involving a pyrimidine nucleotide, a compound consisting of nucleoside (a pyrimidine base linked to a deoxyribose or ribose sugar) esterified with a phosphate group at either the 3' or 5'-hydroxyl group of the sugar. (Gene Ontology, GO_0006220)
Link: http://amigo.geneontology.org/amigo/term/GO:0006220
Set type: biological process

Genes (41):
- PRPS1 (phosphoribosyl pyrophosphate synthetase 1)
- SMUG1 (single-strand-selective monofunctional uracil-DNA glycosylase 1)
- RP2 (RP2 activator of ARL3 GTPase)
- NTHL1 (nth like DNA glycosylase 1)
- CMPK2 (cytidine/uridine monophosphate kinase 2)
- DPYD (dihydropyrimidine dehydrogenase)
- UCKL1 (uridine-cytidine kinase 1 like 1)
- UPP2 (uridine phosphorylase 2)
- UNG (uracil DNA glycosylase)
- TDG (thymine DNA glycosylase)
- NT5M (5',3'-nucleotidase, mitochondrial)
- NME5 (NME/NM23 family member 5)
- CAD (carbamoyl-phosphate synthetase 2, aspartate transcarbamylase, and dihydroorotase)
- NME9 (NME/NM23 family member 9)
- DCTD (dCMP deaminase)
- NME4 (NME/NM23 nucleoside diphosphate kinase 4)
- UCK1 (uridine-cytidine kinase 1)
- DUT (deoxyuridine triphosphatase)
- AK5 (adenylate kinase 5)
- AK3 (adenylate kinase 3)
- DCK (deoxycytidine kinase)
- UCK2 (uridine-cytidine kinase 2)
- NME7 (NME/NM23 family member 7)
- DHODH (dihydroorotate dehydrogenase (quinone))
- TYMP (thymidine phosphorylase)
- UPP1 (uridine phosphorylase 1)
- NME8 (NME/NM23 family member 8)
- CMPK1 (cytidine/uridine monophosphate kinase 1)
- NME6 (NME/NM23 nucleoside diphosphate kinase 6)
- NME3 (NME/NM23 nucleoside diphosphate kinase 3)
- CTPS1 (CTP synthase 1)
- NME1 (NME/NM23 nucleoside diphosphate kinase 1)
- TYMS (thymidylate synthetase)
- UMPS (uridine monophosphate synthetase)
- TBPL1 (TATA-box binding protein like 1)
- ENTPD4 (ectonucleoside triphosphate diphosphohydrolase 4)
- NT5C (5', 3'-nucleotidase, cytosolic)
- UPRT (uracil phosphoribosyltransferase homolog)
- DTYMK (deoxythymidylate kinase)
- MBD4 (methyl-CpG binding domain 4, DNA glycosylase)
- CTPS2 (CTP synthase 2)
